Disease: glycoproteinosis
Species: Drosophila melanogaster
Database: Alliance of Genome Resources disease annotations
Description: A mucolipidosis that is characterized by a deficiency of the enzyme alpha-N -acetyl neuraminidase (sialidase).
Identifier: DOID:3343
Synonyms: cherry red spot myoclonus syndrome; ganglioside sialidase deficiency disease; mucolipidosis type III; pseudo-Hurler disease; pseudo-Hurler diseases; Pseudo Hurler Polydystrophy
Parent terms: is a mucolipidosis; is a carbohydrate metabolic disorder; is a Metabolic Bone Diseases; is a Lysosomal Storage Diseases, Nervous System
Child terms with annotated genes: microvillus inclusion disease (2); mucolipidosis II alpha/beta (1); mucolipidosis III alpha/beta (1)
Evidence codes: IEA electronic annotation

Associated genes (2):
- CG42638 (uncharacterized protein): implicated via orthology, IEA based on MCOLN1 (Hsa)
- Trpml (Transient receptor potential cation channel, mucolipin): implicated, CEA (Trpml<1>) PMID:19041749; CEA (Df(3L)ED228|Trpml<1>) PMID:19041749; CEA (Df(3L)Exel6135|Trpml<1>) PMID:19041749 | implicated via orthology, IEA based on MCOLN1 (Hsa)

Further genes annotated to more specific terms (3):
- Cdc42 (Cell division cycle 42)
- didum (dilute class unconventional myosin)
- Gnptab (N-acetylglucosamine-1-phosphate transferase subunits alpha and beta)
